Organism: Homo sapiens
Source: Rat Genome Database disease ontology annotations
Evidence codes: IAGP association of genotype and phenotype

Genes annotated directly (1):
- SLC25A26 (solute carrier family 25 member 26): IAGP from ClinVar; IAGP from OMIM; IAGP from ClinVar PMID:17576681; 1 more

Disease: combined oxidative phosphorylation deficiency 28
A combined oxidative phosphorylation deficiency that has material basis in homozygous or compound heterozygous mutation in the SLC25A26 gene on chromosome 3p14.1.
Identifier: DOID:0111470
Synonyms: COXPD28; neonatal severe cardiopulmonary failure due to mitochondrial methylation defect
Parent terms: is a autosomal recessive disease; is a combined oxidative phosphorylation deficiency
